Transcription factor: NFIL3 (nuclear factor, interleukin 3 regulated)
Species: Homo sapiens
Database: ChEA3, Enrichr query co-occurrence library
Content: the 300 genes that most often appear with the factor in gene lists submitted for enrichment analysis

Co-occurring genes (299):
ATF3, BHLHE40, EGR1, FOS, CDKN1A, DUSP12, DDIT4, CEBPB, JUN, GADD45B, FOSL2, JUNB, RGS2, IER3, MAFF, ERRFI1, ZFP36, TRIB1, HOOK2, GADD45A, SGK1, KLF4, PPP1R15A, NFKBIA, ADM,
MYC, KLF6, DUSP5, CSRNP1, DUSP6, VEGFA, PTGS2, HMOX1, TNFAIP3, PFKFB3, CEBPD, TSC22D3, SOCS3, BCL6, EGR2, PHLDA1, BTG2, THBS1, LONP1, IRS2, ID2, NR4A2, NR4A1, SERPINE1, TXNIP,
DLEC1, NAMPT, GEM, NDRG1, ETS2, BTG1, TIPARP, GADD45G, ICAM1, CCN1, SLC38A1, CCL2, CXCL2, FOSB, AURKB, NFKBIZ, NCOA3, HERPUD1, PLAUR, TINAGL1, HBEGF, KLF10, PMAIP1, VSIG2, ADAMTS1,
RHOB, SLC2A3, CD44, TNFRSF12A, CXCL10, HSPB1, CCN2, NR4A3, SLC2A1, KLF9, PGAP3, EMP1, MT2A, LGALS3, DDIT3, IRF1, PXDN, IFRD1, DUSP4, DDR2, SDC4, MTHFD2, INSIG1, BCL3, CITED2,
CXCR4, TRIB3, TGFBI, MAP3K8, CXXC1, ZFP36L1, NUPR1, LITAF, S100A10, MXD1, ARID5B, CHAC1, SLC7A5, ARRDC3, XBP1P1, IER2, FKBP5, GDF15, NIBAN1, SLC38A2, IFITM3, FN1, S100A8, SOCS2, LRIG1,
MAFB, VIM, ITM2C, PLIN2, ANXA1, RND3, IL1B, PRNP, STAT3, GLRX, ID3, ELL2, ASNS, FOSL1, LCN2, SIK1, CLIC4, PLK2, CSTB, IER5, ID1, SERPINB8, SLC7A11, MCL1, ATF4,
PNRC1, UPP1, BMAL1, ANGPTL4, G0S2, BASP1, C3, CNTN1, TGIF1, PDK4, HECA, STAT1, SMAD7, IGFBP3, DNAJB1, CXCL1, GBP2, SOX4, S100A4, PIM3, HSPA5, ANXA2, TGM2, CD14, HIF1A,
CD55, TUBB6, ABCA1, STC2, CD83, LGALS1, ACSL1, HSPA1A, TIMP1, PSAT1, SOD2, CYP1B1, IL6, NEDD9, DHRS3, IL1R1, RGS16, ARID5A, LIF, TENT5A, FABP5P1, PDE4B, PRDM1, NOCT, S100A9,
VCAN, JUND, SERPINE2, INHBA, KLF2, FTH1, ENC1, SLC25A21, S100A6, CLU, IFIT3, CCND1, WSB1, RCAN1, OSER1, EPAS1, GATD3, HSPH1, FOXO3, BNIP3, AHR, IRF8, IRF7, ISG20, TSC22D1,
PHGDH, GABARAPL1, SLC3A2, POLR1G, EGR3, PLAU, TFRC, EGLN3, GLUL, CREM, ETS1, PDPK1, TNC, LDLR, SMIM29, TLR2, COLEC11, AKAP12, H1-2, FOXO1, BAG3, SPRY2, SRGN, ZBTB16, IFIT2,
PLSCR1, SLC16A3, PTP4A1, TOB1, PYGL, GCH1, IRF2BP2, ANXA3, RRM2, IFITM2, BIRC3, CTSC, CCND2, RGS1, LDHA, CEMIP2, CCNG2, PTGER4, TNFAIP2, CTDSP2, TRAF3, PLK3, FGL2, JDP2, ACTN1,
PLPP3, THBD, VLDLR, PLPPR3, SLPI, COL1A1, GOLT1A, AHNAK, CXCL8, ATP1B1, CD9, HSPA8, PTP4A3, DUSP10, FHL2, MXI1, TNFAIP6, SESN2, TOP2A, CD74, CEBPA, IL1R2, GJA1, GPNMB
